# positive regulation of microglial cell mediated cytotoxicity (GO:1904151)

Organism: Mus musculus
Source: miEAA, GO Annotations indirect mature

microRNAs (8):
mmu-miR-126a-3p mmu-miR-126a-5p mmu-miR-155-5p mmu-miR-207 mmu-miR-342-3p mmu-miR-343 mmu-miR-3473c mmu-miR-377-3p
